# breast cancer

Organism: Homo sapiens
Source: Alliance of Genome Resources disease annotations
Evidence codes: IAGP association of genotype and phenotype; IDA direct assay; IEA electronic annotation; IEP expression pattern; IGI genetic interaction; IMP mutant phenotype

An organ system cancer that originates in the mammary gland.

Associated genes (343):
- AREG: implicated, IMP PMID:16438846
- FANCC: implicated, IAGP PMID:23028338
- TWIST1: implicated, IGI PMID:27524420
- SEC14L1: implicated via orthology, IEA based on SEC14 (Sce)
- CDKN1B (cyclin dependent kinase inhibitor 1B): marker, IEP PMID:12244302 | implicated, IMP PMID:18030569; IAGP PMID:18174243
- TCF7L2 (transcription factor 7 like 2): implicated, IAGP PMID:24338422
- MAPT: marker, IEP PMID:18668363
- CAV1: implicated via orthology, IEA based on Cav1 (Mmu) | implicated, IDA PMID:15375584; IAGP PMID:21965771 | marker, IEP PMID:21585620
- TIMP3: marker, IEP PMID:16256342
- MIR222 (microRNA 222): marker via orthology, IEA based on Mir222 (Rno)
- WNT2: marker, IEP PMID:15736421
- MUC1: implicated, IDA PMID:8869094
- EPOR: marker, IEP PMID:12118093
- RNF20: implicated, IDA PMID:18832071
- CYP2C19: implicated, IAGP PMID:26799162
- WNT7B: marker, IEP PMID:15492823
- CDK1 (cyclin dependent kinase 1): marker, IEP PMID:17956886 | implicated, IAGP PMID:19377877
- ESPL1: implicated via orthology, IEA based on Espl1 (Mmu)
- BCAS3: marker, IEP PMID:16855396
- SNW1: implicated, IAGP PMID:19377877
- ERCC2: implicated, IAGP PMID:15598761
- COMT: implicated, IAGP PMID:17562079; IAGP PMID:17429315 | marker, IEP PMID:17507616
- MAPK1: marker, IEP PMID:15928662
- MMP1: marker, IEP PMID:21835023; IEP PMID:18366705 | implicated, IAGP PMID:12473595
- OGG1: marker, IEP PMID:11536371 | implicated, IAGP PMID:24606430; IAGP PMID:24076439; IAGP PMID:21153698; 2 more
- CDKN2A: implicated, IAGP PMID:10922411
- BCL2L1: implicated, IDA PMID:16850344
- BARD1: marker, IEP PMID:16152612 | implicated via orthology, IEA based on Bard1 (Mmu) | implicated, IAGP PMID:14550946; IAGP PMID:17028982; IAGP PMID:16768547; 1 more
- MAP3K8: marker, IEP PMID:10490831
- SEC14L2: implicated via orthology, IEA based on SEC14 (Sce)
- THRB: marker, IEP PMID:12082618 | implicated via orthology, IEA based on Thrb (Rno)
- RUNX2: marker, IEP PMID:32198086
- IGFBP6: marker, IEP PMID:10069662
- RAD50: implicated via orthology, IEA based on RAD50 (Sce)
- PRKAA1: implicated, IAGP PMID:22562547
- FUBP1: marker, IEP PMID:27157613
- SHC1: marker, IEP PMID:31202267
- TUT4: marker, IEP PMID:21453498
- IGFBP3: marker, IEP PMID:10069662; IEP PMID:17287408 | implicated, IAGP PMID:15298948
- IFNG: implicated, IAGP PMID:15900487
- PTPN13 (protein tyrosine phosphatase non-receptor type 13): implicated, IAGP PMID:24338422
- APOC3 (apolipoprotein C3): marker, IEP PMID:28715644
- MMP8: marker, IEP PMID:18366705 | implicated, IAGP PMID:17974962
- KDM5A: marker, IEP PMID:23266085
- TERF1: marker, IEP PMID:18720522
- SYT13 (synaptotagmin 13): marker, IEP PMID:36630025
- CTLA4: implicated, IAGP PMID:17825114 | marker, IEP PMID:20482250
- CDK7: implicated via orthology, IEA based on KIN28 (Sce)
- ESR2: implicated, IAGP PMID:16261413; IAGP PMID:16808847; IAGP PMID:19429453; 6 more | implicated via orthology, IEA based on Esr2 (Rno)
- RAC1: marker, IEP PMID:25557791; IEP PMID:22345078
- CLU: implicated, IAGP PMID:22037783
- NQO1: marker via orthology, IEA based on Nqo1 (Rno) | marker, IEP PMID:23897704
- NOD2: implicated, IAGP PMID:16267612
- MGMT: marker, IEP PMID:15741301 | implicated, IAGP PMID:16014702
- MIR221: marker via orthology, IEA based on Mir221 (Rno)
- KISS1R: marker, IEP PMID:17914099
- KDM5C: marker, IEP PMID:22199269
- INSR: marker, IEP PMID:8518410; IEP PMID:17221153
- MAP2K2: marker, IEP PMID:10216485
- BECN1: marker, IEP PMID:33292020 | implicated via orthology, IEA based on VPS30 (Sce)
- BCAS2: implicated, IAGP PMID:12169396
- CCR6: marker, IEP PMID:21624121
- BAD: marker, IEP PMID:17004114
- BMP6: marker, IEP PMID:17004110
- CCR5: marker, IEP PMID:24301790 | implicated, IAGP PMID:14597737
- LEP: marker, IEP PMID:16019138
- KAT7: marker, IEP PMID:21040551
- SMARCA4 (SWI/SNF related BAF chromatin remodeling complex subunit ATPase 4): implicated via orthology, IEA based on Smarca4 (Mmu)
- BRCA1: implicated via orthology, IEA based on Brca1 (Mmu) | marker, IEP PMID:18204050 | implicated, IAGP PMID:7907678; IDA PMID:18269736; IAGP PMID:9167459; 2 more
- CGA: marker, IEP PMID:11687975
- ALOX5AP: implicated, IAGP PMID:18843019
- GSTM1: implicated, IAGP PMID:23812950; IAGP PMID:15302996
- ASF1B: marker, IEP PMID:21179005
- RHOC (ras homolog family member C): marker, IEP PMID:12237774
- LNPEP: marker, IEP PMID:10508127
- VDR: implicated, IAGP PMID:18419802; IAGP PMID:20431345; IAGP PMID:15328186; 4 more | marker, IEP PMID:19331145
- ENG: implicated, IMP PMID:11691802
- ITGA1: marker, IEP PMID:9408292
- HLA-DQA1: implicated, IAGP PMID:21245432
- CYP17A1: implicated, IAGP PMID:12631398
- WNT1: implicated via orthology, IEA based on Wnt1 (Mmu)
- RHOB: marker, IEP PMID:12237774
- ERCC1: implicated, IAGP PMID:15958648
- PAK1: marker, IEP PMID:16705121; IEP PMID:28055013 | implicated, IAGP PMID:17486065
- CDC25C: marker, IEP PMID:15567944
- MRE11: implicated via orthology, IEA based on MRE11 (Sce)
- KLK4: marker, IEP PMID:18687310; IEP PMID:19190825
- SEC14L6: implicated via orthology, IEA based on SEC14 (Sce)
- SHMT1 (serine hydroxymethyltransferase 1): implicated, IAGP PMID:17896178
- PTGES3: marker, IEP PMID:20847343
- TUBA1B: implicated via orthology, IEA based on TUB3 (Sce)
- PMS2: marker, IEP PMID:17394628
- CDK13 (cyclin dependent kinase 13): marker, IEP PMID:33292020
- NCOR2: marker, IEP PMID:19904269
- MSH6 (mutS homolog 6): implicated via orthology, IEA based on MSH6 (Sce)
- FGF2: marker, IEP PMID:12184408; IEP PMID:14715109
- TERC: marker, IEP PMID:11051224
- TLR2: implicated, IAGP PMID:22560646
- ATR: implicated via orthology, IEA based on MEC1 (Sce)
- PTGS1: marker, IEP PMID:9521170
- ICAM1: marker, IEP PMID:7686390
- MANF: implicated, IAGP PMID:8971156
- LSP1: implicated, IAGP PMID:21127985; IAGP PMID:26191300
- KMT2B: marker, IEP PMID:24491801
- REL: marker, IEP PMID:10713699
- CBS: implicated via orthology, IEA based on CYS4 (Sce)
- CRP: marker, IEP PMID:21139810
- MIR429: marker via orthology, IEA based on Mir429 (Rno)
- GSTT1 (glutathione S-transferase theta 1): implicated, IAGP PMID:10564681
- NFKB1: implicated, IAGP PMID:28797847
- KSR1: marker, IEP PMID:24909178
- PTEN (phosphatase and tensin homolog): implicated, IAGP PMID:9399897; IAGP PMID:9345101 | marker, IEP PMID:12055674
- KIF11: implicated via orthology, IEA based on CIN8 (Sce)
- MIR31: marker, IEP PMID:32104069
- RUNX3: implicated, IAGP PMID:16818622
- BRCA2: implicated, IAGP | implicated via orthology, IEA based on Brca2 (Mmu)
- CFB: marker, IEP PMID:15274022
- TUBA3D: implicated via orthology, IEA based on TUB3 (Sce)
- PDGFA: marker, IEP PMID:8619189
- SEC14L3: implicated via orthology, IEA based on SEC14 (Sce)
- MIR494: marker, IEP PMID:28055013
- PTK2B (protein tyrosine kinase 2 beta): implicated, IAGP PMID:16457699
- GNRH1: implicated, IAGP PMID:17692113
- FAS: implicated, IAGP PMID:17183065
- DDR1: marker, IEP PMID:31578591
- CD55: marker, IEP PMID:15102687; IEP PMID:18676748
- GRB2: implicated, IDA PMID:17372910
- CBX7: implicated, IMP PMID:25351982
- CASP9: marker, IEP PMID:17011986
- HLA-DRB1: implicated, IAGP PMID:11349219; IAGP PMID:16799707
- FGFR2: implicated, IAGP PMID:17529973; IAGP PMID:17529967
- AIF1L: marker, IEP PMID:30233209
- KDR (kinase insert domain receptor): marker, IEP PMID:10371349
- MSH2 (mutS homolog 2): implicated, IAGP PMID:16252083 | implicated via orthology, IEA based on MSH2 (Sce)
- L3MBTL1: marker, IEP PMID:21837478
- KLK3: marker, IEP PMID:10069662
- DPM1: implicated via orthology, IEA based on DPM1 (Sce)
- SKP2: marker, IEP PMID:19350629
- TUBA4A: implicated via orthology, IEA based on TUB3 (Sce)
- TSC1: marker, IEP PMID:15951164
- CASP3: marker, IEP PMID:23979166; IEP PMID:18227733
- ACKR1: implicated, IDA PMID:16313795
- ACSL3: marker, IEP PMID:23512947 | implicated, IAGP PMID:28977883
- EGR1: marker, IEP PMID:9212230 | marker via orthology, IEA based on Egr1 (Rno)
- LTA: implicated, IAGP PMID:11841482; IAGP PMID:18409070
- SULT1E1: implicated, IAGP PMID:15894657; IAGP PMID:17372239
- MAP2K1: marker, IEP PMID:10216485
- KDM4C: implicated, IAGP PMID:24952432
- PSEN2: implicated, IAGP PMID:16474849
- DUSP1: marker, IEP PMID:9724088; IEP PMID:12618338; IEP PMID:19417026 | implicated, IDA PMID:22333693
- MAP2K3: marker, IEP PMID:24233520; IEP PMID:12618338
- EPO: marker, IEP PMID:12118093
- PPP2R2B: implicated, IAGP PMID:20669227
- F11R: marker, IEP PMID:19533747
- PMEPA1: marker, IEP PMID:14639658
- TNFAIP3: implicated, IMP PMID:28892081
- NBN: marker, IEP PMID:17337132 | implicated, IAGP PMID:17932350; IAGP PMID:17899368
- KDM5B: implicated, IMP PMID:21369698
- IGF2: marker, IEP PMID:18719053
- CTCF: marker, IEP PMID:19737964
- SOD2: implicated, IAGP PMID:15883815
- MAP3K1: implicated, IAGP PMID:17997823; IAGP PMID:17529967 | marker, IEP PMID:18036273
- KAT8: marker, IEP PMID:22199269
- WNT9A: marker, IEP PMID:11713592
- IL18: marker, IEP PMID:12209760 | implicated, IAGP PMID:19152241
- MAPK15: marker, IEP PMID:12917323
- DLL4: marker, IEP PMID:20167860
- ATAD2B: implicated via orthology, IEA based on YTA7 (Sce)
- NOS3: implicated, IAGP PMID:17063466; IAGP PMID:17891484
- THRA: marker, IEP PMID:12082618
- MIR21: marker, IEP PMID:32104069; IEP PMID:22638884 | marker via orthology, IEA based on Mir21 (Rno)
- LETMD1: marker, IEP PMID:19208263
- MIR143: marker, IEP PMID:32104069
- ADIPOQ: implicated, IAGP PMID:18451143 | marker, IEP PMID:17192291; IEP PMID:16019138
- CTSB: marker, IEP PMID:9508185
- PGF: marker, IEP PMID:22270936
- MKI67: implicated, IDA PMID:21880954 | marker, IEP PMID:22004841
- CYP1A2: implicated, IAGP PMID:18497059
- TUBA3C: implicated via orthology, IEA based on TUB3 (Sce)
- MYD88: marker, IEP PMID:26596839
- ESR1 (estrogen receptor 1): implicated, IAGP PMID:19320640; IAGP PMID:15604249; IAGP PMID:19636371; 2 more | marker, IEP PMID:19011961 | implicated via orthology, IEA based on Esr1 (Mmu)
- BMP4: marker, IEP PMID:17004110
- ATAD2: implicated via orthology, IEA based on YTA7 (Sce)
- TNF: implicated, IAGP PMID:17216494; IAGP PMID:18409070 | marker, IEP PMID:19967414
- XPO5: implicated, IAGP PMID:21552306
- ALOX12: marker, IEP PMID:19282568
- GHR: marker, IEP PMID:17287408
- TRIAP1: implicated via orthology, IEA based on MDM35 (Sce)
- KDM6A: marker, IEP PMID:23266085; IEP PMID:22199269
- LHCGR (luteinizing hormone/choriogonadotropin receptor): implicated, IAGP PMID:17692113; IAGP PMID:17709176; IAGP PMID:12679452
- PRAME: marker, IEP PMID:17624586
- KDM4A: marker, IEP PMID:22199269
- TSC2 (TSC complex subunit 2): marker, IEP PMID:15951164
- KRAS: implicated via orthology, IEA based on Kras (Rno) | implicated, IAGP PMID:19820367; IAGP
- FANCD2: implicated, IAGP PMID:16679306 | marker, IEP PMID:23897704
- BIRC2: implicated, IMP PMID:12218061
- AGT: implicated, IAGP PMID:16823505; IAGP PMID:23828384 | marker, IEP PMID:23374911
- STAT3: implicated, IDA PMID:22374428; IAGP PMID:17639043; IMP PMID:21740845; 1 more
- ADSL: marker via orthology, IEA based on Adsl (Rno) | marker, IEP PMID:3690833
- WRAP53: marker, IEP PMID:26460974
- TSG101: marker, IEP PMID:17369844 | implicated, IAGP PMID:10618725; IAGP PMID:10930114
- ADAM28 (ADAM metallopeptidase domain 28): implicated, IMP PMID:19549921
- MIR152: marker, IEP PMID:26958084
- F10: implicated, IAGP PMID:25407022
- CYP19A1: implicated, IAGP PMID:23643682; IAGP PMID:16875543; IMP PMID:7053713
- PON1 (paraoxonase 1): implicated, IAGP PMID:17428620
- MMP3: implicated, IAGP PMID:17058024
- APOE: implicated, IAGP PMID:15830139
- CSF1 (colony stimulating factor 1): marker, IEP PMID:18172291
- NCOA6: implicated, IAGP PMID:10567404
- ANXA7: marker, IEP PMID:15073110
- IL6: implicated, IAGP PMID:17594514
- TUBAL3: implicated via orthology, IEA based on TUB3 (Sce)
- ZFHX3: marker, IEP PMID:33217982
- CSF1R: marker, IEP PMID:14734466
- SEC14L5 (SEC14 like lipid binding 5): implicated via orthology, IEA based on SEC14 (Sce)
- CKS2: implicated via orthology, IEA based on CKS1 (Sce)
- BTG2: marker, IEP PMID:16849553
- CKS1B: implicated via orthology, IEA based on CKS1 (Sce)
- JUN: marker, IEP PMID:16733206
- TK1: marker, IEP PMID:10883887
- ADM: implicated, IMP PMID:16841081
- NME1: marker, IEP PMID:8605098
- APEX1: implicated, IAGP PMID:18701435
- BMP7: marker, IEP PMID:17004110
- KMT2D: marker, IEP PMID:23754336
- FEN1: marker, IEP PMID:19010819
- WRN: implicated, IAGP PMID:19205873; IAGP PMID:17301258
- MCPH1: implicated, IAGP PMID:23296058
- PDGFRB: marker, IEP PMID:17390053
- TGFB1: implicated, IAGP PMID:20232138; IAGP PMID:20640597 | marker, IEP PMID:7543740; IEP PMID:2021547; IEP PMID:18075785
- BECN2: implicated via orthology, IEA based on VPS30 (Sce)
- EGFR: marker, IEP PMID:17465220
- SULT1A1: implicated, IAGP PMID:16175316
- KAT5 (lysine acetyltransferase 5): marker, IEP PMID:22199269
- CSE1L: implicated via orthology, IEA based on CSE1 (Sce)
- PLCG1: marker, IEP PMID:9703922
- TP53: implicated, IAGP PMID:26666818; IAGP | implicated via orthology, IEA based on Trp53 (Mmu)
- AMH: marker, IEP PMID:19820206
- IGF1R: marker, IEP PMID:21047775
- SOX2: implicated, IDA PMID:22832207; IMP PMID:22561374 | marker, IEP PMID:21822303
- APC: implicated via orthology, IEA based on Apc (Mmu)
- KAT2B: marker, IEP PMID:22199269
- IL13RA2: implicated, IMP PMID:17438063; IMP PMID:11748276
- FGFR3: marker, IEP PMID:11329138
- PHB1: implicated, IAGP PMID:11377649; IAGP
- KAT6B: implicated, IAGP PMID:23800003
- CYP1A1: implicated, IAGP PMID:21418988; IAGP PMID:18497059
- SNCG (synuclein gamma): marker, IEP PMID:16821081
- HFE: implicated, IAGP PMID:14973098
- MDM2: marker via orthology, IEA based on Mdm2 (Rno)
- MYC: marker via orthology, IEA based on Myc (Rno) | implicated, IAGP PMID:10706127 | implicated via orthology, IEA based on Myc (Mmu)
- CDK4: marker, IEP PMID:16440198
- CCNB1: implicated, IDA PMID:19223507 | marker, IEP PMID:19957331
- GPX1: implicated, IAGP PMID:14744747
- CASP7: implicated, IDA PMID:23979166
- BAG1: marker, IEP PMID:11181661
- TUBA1A: implicated via orthology, IEA based on TUB3 (Sce)
- MT-ATP6: implicated via orthology, IEA based on ATP6 (Sce)
- RELB: implicated, IDA PMID:9724088 | marker, IEP PMID:21640702
- FLT1: marker via orthology, IEA based on Flt1 (Rno)
- UGT1A1: implicated, IAGP PMID:16637266
- SRSF5: marker, IEP PMID:17651715
- SPINT1: marker, IEP PMID:14734471
- FOXA1: implicated, IGI PMID:27524420
- IGFBP1: marker, IEP PMID:10069662
- RAD51: marker, IEP PMID:17942895 | implicated, IAGP; IAGP PMID:17180310; IAGP PMID:16624550; 3 more | implicated via orthology, IEA based on RAD51 (Sce)
- CYP1B1: implicated, IAGP PMID:10739169
- RB1CC1: implicated, IAGP PMID:12068296; IAGP
- TUBA3E: implicated via orthology, IEA based on TUB3 (Sce)
- TFRC: marker, IEP PMID:14965443; IEP PMID:11299801
- DUSP6: marker, IEP PMID:12618338
- RASSF1: implicated, IDA PMID:18483325; IDA PMID:18425370
- GSTP1: implicated, IAGP PMID:23812950
- CDK2: marker, IEP PMID:18236071
- AGTR1: implicated, IAGP PMID:23828384
- EBAG9: implicated, IAGP PMID:12160478
- UROD (uroporphyrinogen decarboxylase): marker, IEP PMID:2276414
- SETD5 (SET domain containing 5): marker, IEP PMID:35063407
- CHI3L1 (chitinase 3 like 1): marker, IEP PMID:12889595
- GHRH: marker, IEP PMID:1973621
- BIK: implicated, IMP PMID:14633680
- CHEK2 (checkpoint kinase 2): implicated, IAGP PMID:18085035; IAGP PMID:17145815; IAGP PMID:11967536
- RERG: marker, IEP PMID:11533059
- PLAU: marker, IEP PMID:22296682 | implicated via orthology, IEA based on Plau (Rno)
- KDM1A: marker via orthology, IEA based on Kdm1a (Rno) | marker, IEP PMID:22199269
- MET: implicated via orthology, IEA based on Met (Mmu)
- SIX1: marker, IEP PMID:9770533
- PIK3CA: implicated via orthology, IEA based on Pik3ca (Mmu) | implicated, IAGP
- KMT2E: marker, IEP PMID:23754336
- CCNE1: marker, IEP PMID:17483245
- KRT81 (keratin 81): implicated, IAGP PMID:32678982
- CCND2: implicated, IDA PMID:30308939
- CCNG1: marker via orthology, IEA based on Ccng1 (Rno)
- F5: implicated, IAGP PMID:25407022
- ADIPOR1: implicated, IAGP PMID:18451143
- BRIP1: implicated, IAGP PMID:11301010; IAGP PMID:17033622; IAGP PMID:23357080; 3 more
- KDM3B: marker, IEP PMID:23266085
- WT1: marker, IEP PMID:19407365
- AGR2: marker, IEP PMID:16598187
- CSNK2A1: marker, IEP PMID:11827167
- BCAR1 (BCAR1 scaffold protein, Cas family member): marker, IEP PMID:15448007
- PLPP4: marker, IEP PMID:16818692
- MIR145: marker, IEP PMID:32104069
- ZFP36 (ZFP36 zinc finger CCCH-type): marker, IEP PMID:32248342
- TIMP1: marker, IEP PMID:18172859; IEP PMID:17114213; IEP PMID:17478562
- EIF3H (eukaryotic translation initiation factor 3 subunit H): implicated, IAGP PMID:10362802
- AKR1A1: marker, IEP PMID:25526449
- TLR4: implicated, IAGP PMID:23510418; IAGP PMID:22560646
- UBR5: implicated, IGI PMID:28330927
- KDM8: marker, IEP PMID:20457893
- ACE: implicated, IAGP PMID:23828384
- FANCA: implicated, IAGP PMID:23021409
- XIAP (X-linked inhibitor of apoptosis): marker, IEP PMID:19563669
- IL1B: implicated, IAGP PMID:21653279
- TUBA1C: implicated via orthology, IEA based on TUB3 (Sce)
- ATM: implicated, IAGP; IAGP PMID:11200774
- ANTXR1: marker, IEP PMID:17016666
- SEC14L4: implicated via orthology, IEA based on SEC14 (Sce)
- TET2: marker, IEP PMID:30713804
- STAT1: marker, IEP PMID:17868458 | implicated via orthology, IEA based on Stat1 (Mmu)
- TES: marker, IEP PMID:23715752; IEP PMID:22957844
- HGF: implicated via orthology, IEA based on Hgf (Mmu)
- SERPINE1: marker, IEP PMID:15448007
- BAX: marker, IEP PMID:17626754
- F7: marker, IEP PMID:19996301
- IGF1: marker via orthology, IEA based on Igf1 (Rno)
- NUF2: marker, IEP PMID:31140425; IEP PMID:31198978
- TP73: implicated, IAGP PMID:16950799; IDA PMID:11103943; IDA PMID:11139314; 1 more
- MIER3: marker, IEP PMID:34242623 | implicated, IDA PMID:34242623
- ERBB2: implicated via orthology, IEA based on Erbb2 (Mmu), Erbb2 (Rno)
- H19: implicated, IAGP PMID:18708391
- CTSD: implicated, IMP PMID:12140763
- RHOA: marker, IEP PMID:18575772; IEP PMID:12237774
- TLR9: marker, IEP PMID:18922969
- KDM4B: implicated, IMP PMID:21445275 | marker, IEP PMID:21445275
- FGF8: marker, IEP PMID:10023681
- ARID1A: implicated, IMP PMID:26069190
- CDH13: implicated, IDA PMID:17764565 | marker, IEP PMID:8673923
- NCOA3 (nuclear receptor coactivator 3): implicated via orthology, IEA based on Ncoa3 (Rno)
- IKBKB (inhibitor of nuclear factor kappa B kinase subunit beta): implicated, IAGP PMID:22562547
- CYB5R3: implicated, IAGP PMID:25225034
- WIF1: implicated, IDA PMID:16501252

Associated genes: implicated, IAGP (9):
- HMMR (hyaluronan mediated motility receptor)
- CASP8 (caspase 8)
- CDH1 (cadherin 1)
- SLC67A1 (solute carrier family 67 member 1)
- RAD54L (RAD54 like)
- XRCC3 (X-ray repair cross complementing 3)
- PPM1D (protein phosphatase, Mg2+/Mn2+ dependent 1D)
- NQO2 (N-ribosyldihydronicotinamide:quinone dehydrogenase 2)
- AKT1 (AKT serine/threonine kinase 1)

Shown not to apply (27):
- TGFB1 : not implicated, IAGP PMID:20157775; IAGP PMID:17848193
- COMT : not implicated, IAGP PMID:15285606
- F5 : not implicated, IAGP PMID:25407022
- IGFBP6 : not marker, IEP PMID:17287408
- CAV1 : not implicated, IAGP PMID:21965771
- IGFBP1 : not marker, IEP PMID:17287408
- RNASEL (ribonuclease L): not implicated, IAGP PMID:15330212
- ADIPOR2 (adiponectin receptor 2): not implicated, IAGP PMID:19723917
- ESR2 : not implicated, IAGP PMID:19321582
- ADIPOQ : not implicated, IAGP PMID:19723917
- HFE : not implicated, IAGP PMID:15894659
- VDR : not implicated, IAGP PMID:11461072; IAGP PMID:14749534; IAGP PMID:23300018
- TNF : not implicated, IAGP PMID:11841482; IAGP PMID:17216494
- TLR4 : not implicated, IAGP PMID:19810822
- NOS3 : not implicated, IAGP PMID:16807677
- CYP1A1 : not implicated, IAGP PMID:9426059; IAGP PMID:17603290; IAGP PMID:12496044
- BARD1 : not implicated, IAGP PMID:17333333; IAGP PMID:16333312; IAGP PMID:17972171
- CYP3A4 (cytochrome P450 family 3 subfamily A member 4): not implicated, IAGP PMID:15180491
- OGG1 : not implicated, IAGP PMID:16614128; IAGP PMID:16492928; IAGP PMID:20183911; 2 more
- IL18 : not implicated, IAGP PMID:19152241
- ADIPOR1 : not implicated, IAGP PMID:19723917
- WRAP53 : not implicated, IAGP PMID:25134915
- APOE : not implicated, IAGP PMID:16752225
- ESR1 : not implicated, IAGP PMID:15034868; IAGP PMID:20846920
- TP73 : not implicated, IAGP PMID:10634515
- IGFBP3 : not implicated, IAGP PMID:12925957
- PHB1 : not implicated, IAGP PMID:14652295

Further genes annotated to more specific terms (147):
CD44 STAT5A FOXC1 PDGFRA HIF1A NOTCH4 SRD5A2 ST14 FRMD3 ABCE1 FZD2 PSMB9 TOP2A CD40 MTUS1 ABCG2 NEFL LZTS1 KLK10 MMP9 POLE CDKN1A CXCL12 AURKA PAK2
RTEL1 IL13 SRD5A1 EP300 AKR1C3 CDC25B CD9 TIMP2 SOX4 CCND1 MMP14 CDC25A HOXB7 BNIP3 SLCO1B3 HOXB13 CA9 CARM1 DLG1 AMACR MMP2 PTPRB MAP2K4 MDC1 CRKL
RELA FZD1 KIT SOCS1 TNFRSF10A POLH ULK3 ACOD1 PGR CCL5 RAD51D TMBIM6 CD40LG PRSS8 CD82 TFF1 FGD1 BARHL1 MXI1 AR PCNA BIRC5 RRM2 PTK2 PLK4
CSNK1E FANCI FASLG TYMP STK11 RICTOR JUP KLK6 PLK3 IGF2R ANG SOCS3 BCL2 HDAC1 NTRK3 ANXA1 ERBB3 PLK1 BRMS1 KDM6B BSG ADGRB1 CADM1 MMP13 NCOA4
AGER ARPC2 KISS1 MAST1 XRCC1 NCOA1 DCN EZH2 VEGFA PTGS2 FBXO11 FOSL1 CD46 ATP7B AFDN THOC5 FHIT MLH1 RB1 SOCS2 PRKCI SRC CASP6 CTNNB1 BIN1
PRKCA HSD17B1 PTGES CYP24A1 PARL RAD51C SMAD2 BCL2L10 INHA ERBB4 VEGFC TIMP4 CCND3 CD59 CTNNA1 PALB2 ENO2 ANXA2 TERT CAT ABCB1 CCN6

Identifier: DOID:1612
Synonyms: BRCATA; breast malignant neoplasms; breast malignant tumor; breast malignant tumors; cancer of breast; malignant neoplasm breast
Parent terms: is a organ system cancer; is a Breast Neoplasms
Child terms with annotated genes: female breast cancer (9); HER2 negative breast cancer (6); hormone receptor-positive breast cancer (3); hormone receptor-negative breast cancer (7); male breast cancer (1); breast sarcoma (3); breast carcinoma (204); hereditary breast ovarian cancer syndrome (5)
